Organism: Xenopus tropicalis
Source: Gene Ontology annotations
Aspect: biological process
Evidence codes: IBA biological aspect of ancestor

Genes annotated directly: involved in, IBA (5):
kcnmb4 kcnmb2 kcnmb1 casr kcnmb3

GO term: detection of calcium ion
The series of events in which a calcium ion stimulus is received by a cell and converted into a molecular signal.
Identifier: GO:0005513
Synonyms: Ca2+ ion detection; calcium ion detection; calcium ion sensing; detection of Ca2+ ion
Parent terms: is a detection of chemical stimulus; is a response to calcium ion
